Gene set: H3K4me3_Fetal Brain (part 2 of 3)
Species: Homo sapiens
Database: Harmonizome dataset Roadmap Epigenomics Histone Modification Site Profiles
Set type: histone modification site profile
Association: gene-histone modification site profile associations by modification of histone near gene in cell or tissue
Measurement: histone DNA-binding by ChIP-seq

Genes, continued:
GXYLT2, GYG1, H2AC11, H2AC14, H2AC8, H2BC11, H2BC14, H2BC18, H2BC21, H2BC3, H2BC6, H2BC8, H2BC9, H2BP1, H3C11, H3C2, H3C6, H4C3, H4C8, H6PD, HAAO, HACD1, HACD2, HACD4, HACL1,
HACL2, HADHA, HADHB, HAGH, HAND1, HAP1, HAR1B, HARS1, HARS2, HASPIN, HAUS2, HAUS4, HAUS5, HAX1, HBA1, HBM, HBP1, HBS1L, HCCS, HCG11, HCG25, HCK, HCN2, HCRTR1, HDAC1,
HDAC11, HDAC3, HDAC6, HDHD2, HEATR6, HEBP1, HECW2, HELLS, HELQ, HELZ, HELZ2, HENMT1, HERC2P2, HERC3, HERC5, HERC6, HES2, HES4, HES5, HES6, HEXB, HEXD, HEXIM2, HFE, HFM1,
HGS, HHEX, HHIPL1, HIBADH, HIGD2A, HIGD2B, HINFP, HINT2, HIP1, HIRA, HJURP, HLA-L, HLCS, HLF, HMCN1, HMG20A, HMG20B, HMGA1, HMGCL, HMGN2, HMMR, HMOX1, HMSD, HMX1, HNRNPA1L2,
HNRNPUL2, HNRNPUL2-BSCL2, HOATZ, HOMER2, HOMEZ, HOOK1, HOOK3, HORMAD2, HOTAIRM1, HOTTIP, HOXA13, HOXA4, HOXB13, HOXB4, HOXB7, HOXC10, HOXC9, HOXD1, HOXD9, HPD, HPDL, HPS1, HPS3, HPS5, HPSE,
HRH2, HRH3, HROB, HS1BP3, HS2ST1, HS3ST3A1, HSBP1L1, HSCB, HSD11B1L, HSD11B2, HSD17B14, HSD17B7, HSD52, HSDL2, HSF1, HSP90AA1, HSP90B1, HSPA14, HSPA9, HSPB2, HSPB2-C11orf52, HSPB8, HSPBAP1, HSPE1, HSPE1-MOB4,
HSPG2, HSPH1, HTATIP2, HTR1B, HTR1E, HTR5A, HTR6, HTR7P1, HTRA3, HTRA4, HUS1, HYAL3, HYDIN, HYI, HYKK, IARS1, IBA57, ICE1, ICOSLG, ID1, IDH3A, IDH3B, IDI1, IDNK, IFFO2,
IFI27L2, IFI30, IFI44L, IFI6, IFIH1, IFIT1, IFIT2, IFNAR1, IFNLR1, IFT122, IFT20, IFT22, IFT27, IFT38, IFT52, IFT54, IFT56, IFT70A, IFT70B, IFT74, IFT88, IGF1R, IGF2BP3, IGFBP1, IGFBP6,
IGFBP7, IGHMBP2, IGSF1, IHH, IK, IKBIP, IKBKB, IKZF5, IL10RA, IL10RB, IL12A, IL13RA1, IL13RA2, IL15, IL17D, IL17RB, IL1RAP, IL27RA, IL33, IL4R, IL6ST, ILDR1, ILF2, ILK, IMMP1L,
IMMP2L, IMPA1, IMPA2, IMPACT, IMPDH1, IMPDH2, INAFM1, INAVA, ING2, ING3, ING4, ING5, INGX, INHBB, INIP, INKA2, INO80, INO80B, INO80B-WBP1, INPP4B, INPP5A, INPP5F, INSM1, INSM2, INSR,
INSYN2A, INTS1, INTS12, INTS13, INTS14, INTS4, INTS4P1, IPPK, IQCB1, IQCH, IQSEC1, IQSEC3, IQUB, IRAG1-AS1, IRAK1, IRAK2, IRAK3, IRAK4, IREB2, IRF5, IRF6, IRF7, IRF8, IRX3, IRX6,
ISCA2, ISG15, ISL1, ISL2, ISM2, ISOC1, ISOC2, ISY1, ISY1-RAB43, ITGA1, ITGA11, ITGA3, ITGA8, ITGB1BP1, ITGB3, ITGB3BP, ITGB4, ITIH5, ITPR2, ITPR3, ITSN1, IWS1, IZUMO1, JADE2, JAGN1,
JAK2, JAK3, JHY, JMJD4, JPH2, JRKL, JUNB, KANK1, KANK2, KANK4, KAT2B, KAT7, KATNAL2, KATNB1, KATNIP, KAZALD1, KBTBD8, KCMF1, KCNA1, KCNA5, KCNAB2, KCNC3, KCND2, KCNE3, KCNE4,
KCNE5, KCNG3, KCNH3, KCNH6, KCNH8, KCNIP3, KCNIP4, KCNJ10, KCNJ11, KCNJ2, KCNJ3, KCNJ8, KCNJ9, KCNK12, KCNK13, KCNK15, KCNK5, KCNQ4, KCNS2, KCNS3, KCNT1, KCNT2, KCTD10, KCTD13, KCTD14,
KCTD17, KCTD18, KCTD19, KCTD2, KCTD21, KCTD5, KCTD7, KCTD9, KDELR3, KDF1, KDM1B, KDM7A, KDR, KDSR, KGD4, KHK, KIAA0040, KIAA0513, KIAA1143, KIAA1217, KIAA1586, KIAA1614, KIAA1958, KICS2, KIF11,
KIF13B, KIF14, KIF15, KIF16B, KIF17, KIF18B, KIF19, KIF20A, KIF20B, KIF24, KIF26A, KIF27, KIF6, KIN, KIRREL2, KIRREL3, KL, KLF11, KLF12, KLF14, KLF4, KLHDC4, KLHDC8A, KLHDC9, KLHL12,
KLHL2, KLHL22, KLHL27, KLHL34, KLHL35, KLHL36, KLHL5, KLRG2, KMT5A, KNDC1, KNOP1, KPNA1, KPNA6, KPTN, KRABD3, KRABD4, KRAS, KRCC1, KREMEN1, KREMEN2, KRIT1, KRT10-AS1, KRT18, KRT222, KRTCAP3,
KSR2, KTN1, KTN1-AS1, KY, KYAT3, L2HGDH, L3MBTL1, L3MBTL4, LACC1, LACTB2, LAD1, LAMA2, LAMA3, LAMA5, LAMB2, LAMC2, LAMC3, LAMP1, LAMP3, LAMTOR2, LAMTOR4, LARGE1, LARP1B, LARP7, LARS1,
LAYN, LCA5, LDAH, LDHC, LDHD, LDOC1, LENG1, LENG8, LENG9, LEO1, LETM1, LETMD1, LGALS3BP, LGALS8-AS1, LGI2, LGI3, LGMN, LGR5, LGR6, LHFPL1, LHFPL5, LHPP, LHX1, LHX4, LIAT1,
LIF, LIG1, LIMA1, LIMK2, LIMS1, LIMS2, LIN52, LIN7B, LIN9, LINC00111, LINC00115, LINC00235, LINC00240, LINC00290, LINC00336, LINC00339, LINC00466, LINC00467, LINC00471, LINC00473, LINC00475, LINC00685, LINC01550, LINC01558, LINC01816,
LINC02381, LINC02872, LINC02908, LINC02913, LINGO1, LINGO3, LINS1, LIPA, LIPT1, LIPT2, LLGL2, LLPH, LMAN1, LMAN2L, LMBRD2, LMCD1, LMF2, LMNTD2, LMOD1, LMTK1, LNP1, LNPK, LNX2, LOC100128398, LOC100129361,
LOC100129620, LOC100130093, LOC100130950, LOC100130987, LOC100130992, LOC100131289, LOC100131655, LOC100132077, LOC100132352, LOC100132356, LOC100132891, LOC100134368, LOC100134868, LOC100190940, LOC100268168, LOC100270804, LOC100287015, LOC100287846, LOC100287944, LOC100288069, LOC100288181, LOC100288974, LOC100289495, LOC100294362, LOC100379224,
LOC100499484, LOC100505666, LOC100505715, LOC100506023, LOC100506083, LOC100506178, LOC100506368, LOC100506469, LOC100506746, LOC100506990, LOC100507053, LOC100507250, LOC100507373, LOC100507462, LOC100507501, LOC100507557, LOC100631378, LOC145783, LOC148413, LOC150776, LOC151174, LOC151484, LOC153684, LOC155060, LOC200726,
LOC202181, LOC220729, LOC253573, LOC283683, LOC283922, LOC284648, LOC284798, LOC285074, LOC285626, LOC286059, LOC339803, LOC339874, LOC344967, LOC375196, LOC389247, LOC389332, LOC389705, LOC389765, LOC389906, LOC391322, LOC392232, LOC399815, LOC439994, LOC440028, LOC440040,
LOC440461, LOC440896, LOC441242, LOC554206, LOC63930, LOC642852, LOC643201, LOC643387, LOC643770, LOC643923, LOC644554, LOC644656, LOC645434, LOC645513, LOC646626, LOC646999, LOC647323, LOC648987, LOC652276, LOC653653, LOC728024, LOC728084, LOC728323, LOC728739, LOC728743,
LOC728752, LOC728819, LOC729506, LOC730102, LOC81691, LOC93622, LOXL3, LOXL4, LPAR1, LPAR3, LPCAT2, LPCAT3, LPCAT4, LPIN3, LPP, LPP-AS2, LRCH4, LRFN3, LRFN5, LRGUK, LRIF1, LRP10, LRP3, LRPPRC, LRR1,
LRRC14B, LRRC23, LRRC27, LRRC3, LRRC32, LRRC34, LRRC36, LRRC38, LRRC40, LRRC41, LRRC42, LRRC45, LRRC46, LRRC55, LRRC57, LRRC75B, LRRC8C, LRRC8C-DT, LRRCC1, LRRFIP1, LRRFIP2, LRRIQ1, LRRIQ3, LRRK1, LRRK2,
LRRN2, LRTOMT, LRWD1, LSG1, LSM1, LSM10, LSM3, LSM7, LSS, LTA4H, LTAP1, LTB4R, LTBP2, LTBP3, LTO1, LTV1, LVRN, LXN, LY6S-AS1, LYAR, LYN, LYPD6B, LYPLA2, LYRM1, LYRM2,
LYRM4, LYRM9, LYSET, LYSMD1, LYSMD3, LZIC, LZTFL1, LZTR1, M1AP, M6PR, MACROD1, MAD2L1, MAD2L2, MAEA, MAF1, MAFG, MAGEE2, MAGEL2, MAGI2, MAGI2-AS3, MAGOHB, MAGT1, MAK, MAK16, MAL,
MALT1, MAN1B1, MAN2B2, MAN2C1, MANBA, MANBAL, MANEAL, MAOB, MAP10, MAP2K1, MAP2K5, MAP3K11, MAP3K12, MAP3K13, MAP3K15, MAP3K4, MAP3K5, MAP4K2, MAPK11, MAPK13, MAPK4, MAPK8IP2, MAPK9, MAPKAPK3, MAPKAPK5,
MARCHF10, MARCHF11, MARCHF2, MARCHF6, MARK2P9, MARVELD2, MARVELD3, MASTL, MATK, MATN2, MATN3, MATR3, MAU2, MAVS, MAX, MBD5, MBNL3, MBOAT1, MBOAT7, MBP, MBTD1, MBTPS1, MBTPS2, MC4R, MCCC2,
MCEE, MCF2L2, MCFD2, MCHR2, MCM10, MCM3, MCM4, MCM8, MCMDC2, MCPH1, MCRS1, MDFI, MDH1B, MDH2, ME1, MED11, MED12, MED12L, MED14, MED16, MED18, MED19, MED23, MED26, MED29,
MED30, MED6, MED7, MED8, MEDAG, MEF2B, MEG3, MEGF6, MEI1, MEIOC, MEIS3, MELTF-AS1, MEOX2, MERTK, MESP2, MET, METAP1D, METTL1, METTL13, METTL15, METTL18, METTL21A, METTL23, METTL24, METTL25,
METTL27, METTL2A, METTL8, MFN2, MFSD1, MFSD11, MFSD2B, MFSD8, MGA, MGAT4A, MGAT4B, MGC16025, MGME1, MGMT, MGST2, MIA3, MIB2, MICAL2, MICALL2, MICOS10, MICOS10-NBL1, MICOS13, MICU2, MIDEAS, MIEF1,
MIEF2, MIER1, MIER3, MIF4GD, MIIP, MIMS1, MINAR1, MINDY4, MIPEP, MIPOL1, MIR1181, MIR1203, MIR1247, MIR1258, MIR125B2, MIR128-2, MIR1292, MIR132, MIR1470, MIR155HG, MIR193A, MIR203A, MIR203B, MIR210, MIR210HG,
MIR212, MIR22HG, MIR2682, MIR2861, MIR3150A, MIR3150B, MIR3153, MIR3184, MIR31HG, MIR320A, MIR330, MIR34B, MIR3652, MIR3655, MIR3656, MIR375, MIR3960, MIR425, MIR4322, MIR4453, MIR4453HG, MIR4466, MIR4479, MIR4482, MIR4492,
MIR4505, MIR4508, MIR4530, MIR4634, MIR4651, MIR4657, MIR4677, MIR4683, MIR4687, MIR4707, MIR4710, MIR4741, MIR4754, MIR4757, MIR4767, MIR4783, MIR4785, MIR4787, MIR4792, MIR497HG, MIR564, MIR574, MIR596, MIR611, MIR636,
MIR639, MIR663B, MIR718, MIR760, MIR933, MIS12, MIS18A, MIS18BP1, MISO1, MITD1, MITF, MIX23, MIXL1, MKKS, MKNK1, MKRN2, MLEC, MLF1, MLH3, MLKL, MLNR, MLPH, MLXIPL, MLYCD, MMAA,
MMAB, MMD, MMD2, MME, MMGT1, MMP28, MMS19, MMUT, MNS1, MNX1, MOAP1, MOB1B, MOB3B, MOB3C, MOCOS, MOCS3, MOGAT1, MORC2, MORC2-AS1, MORN1, MORN2, MOS, MOSMO, MOSPD1, MOSPD2,
MPC1, MPHOSPH10, MPHOSPH6, MPI, MPLKIP, MPND, MPP1, MPPE1, MPST, MPV17, MPV17L2, MPZL3, MRAP2, MRE11, MREG, MRGBP, MRGPRF, MRM2, MRM3, MRNIP, MROH8, MRPL1, MRPL11, MRPL13, MRPL15,
MRPL16, MRPL18, MRPL2, MRPL20, MRPL21, MRPL27, MRPL30, MRPL32, MRPL34, MRPL36, MRPL37, MRPL38, MRPL39, MRPL4, MRPL40, MRPL41, MRPL43, MRPL45, MRPL45P2, MRPL46, MRPL47, MRPL50, MRPL55, MRPL58, MRPL9,
MRPS11, MRPS12, MRPS15, MRPS16, MRPS17, MRPS18A, MRPS18C, MRPS2, MRPS21, MRPS23, MRPS24, MRPS27, MRPS7, MRPS9, MRRF, MRS2, MRTFA, MRTFB, MRTO4, MSANTD1, MSANTD3, MSH3, MSL3B, MSRA, MSRB1,
MSRB3, MSTO1, MSTO2P, MSX2, MT1A, MT1E, MT1F, MT1IP, MT1JP, MT1L, MT1M, MT1X, MT2A, MT3, MTARC1, MTBP, MTCP1, MTERF1, MTERF2, MTERF3, MTFR1L, MTFR2, MTG2, MTHFD1, MTHFS,
MTHFSD, MTIF2, MTIF3, MTM1, MTMR1, MTMR10, MTMR11, MTMR12, MTMR8, MTNAP1, MTNR1A, MTNR1B, MTOR, MTREX, MTRF1, MTRF1L, MTRFR, MTRR, MTTP, MTUS1, MTX1, MTX3, MUTYH, MVB12A, MVD,
MVK, MX1, MXD1, MYBBP1A, MYBL1, MYCBP, MYCBPAP, MYD88, MYDGF, MYH14, MYH7B, MYL12A, MYL12B, MYLK, MYO1D, MYO5C, MYO6, MYO9B, MYOF, MYOM3, MYPOP, MYRF, MYRIP, MYZAP, MZT1,
MZT2A, MZT2B, N4BP2, NAA10, NAA40, NAA50, NAA60, NAA80, NAALAD2, NAB1, NABP1, NACC1, NACC2, NAGA, NAGPA, NALCN, NAMPT, NANP, NANS, NAP1L6P, NAPRT, NARS2, NAT10, NAT9, NATD1,
NAXE, NBAS, NBPF11, NBR1, NBR2, NCAPD2, NCAPH2, NCBP1, NCBP2, NCK1, NCOA7, NCOR1, NCSTN, NDC1, NDOR1, NDST2, NDST3, NDST4, NDUFA10, NDUFA11, NDUFA12, NDUFA13, NDUFA2, NDUFA6, NDUFA8,
NDUFA9, NDUFAF1, NDUFAF2, NDUFAF3, NDUFAF4, NDUFAF5, NDUFAF6, NDUFAF7, NDUFAF8, NDUFB1, NDUFB11, NDUFB5, NDUFB9, NDUFS1, NDUFS5, NDUFS7, NDUFS8, NDUFV3, NECAB2, NECTIN3, NEDD1, NEDD4, NEGR1, NEK10, NEK4,
NEK5, NEK9, NELFB, NENF, NETO1, NEU1, NEU3, NEURL2, NEURL3, NEURL4, NEXN, NFATC2, NFATC3, NFE2L1, NFKB2, NFKBIB, NFKBIL1, NFKBIZ, NFS1, NFX1, NFYA, NFYC, NGDN, NGF, NGLY1,
NHEJ1, NHLRC1, NHSL2, NHSL3, NICN1, NICOL1, NID2, NIF3L1, NIFK, NINJ1, NIP7, NIPAL1, NIPAL2, NIPAL3, NIPAL4, NIPBL, NIPSNAP1, NIPSNAP3A, NIT1, NKAPD1, NKD1, NKRF, NKX2-1, NKX2-3, NKX2-6,
NKX3-1, NKX3-2, NKX6-1, NLRX1, NMB, NMBR, NME1, NME1-NME2, NME4, NME5, NME6, NME7, NME9, NMI, NMNAT1, NMNAT3, NMRK1, NMT1, NMU, NMUR1, NOAZFP, NOC2L, NOC4L, NOD1, NOG,
NOL3, NOL8, NOMO3, NOP10, NOP16, NOP2, NOP56, NOX5, NOXA1, NPAS2, NPAS4, NPAT, NPB, NPC2, NPFFR1, NPHP3, NPHP3-ACAD11, NPHP3-AS1, NPHP4, NPHS2, NPL, NPM2, NPM3, NPPA, NPPC,
NPR2, NPRL3, NPY2R, NPY5R, NQO1, NQO2, NR1D2, NR1H3, NR2F6, NRBP2, NRF1, NRGN, NRIP1, NRIP2, NRIP3, NRK, NRROS, NRXN2, NSA2, NSDHL, NSL1, NSMCE1, NSMCE2, NSUN2, NSUN5,
NSUN5P1, NSUN5P2, NT5C1A, NT5DC1, NTAQ1, NTHL1, NTMT2, NTPCR, NTSR2, NUBP1, NUBPL, NUCB2, NUCLEOLIN, NUDCD1, NUDCD2, NUDT1, NUDT12, NUDT13, NUDT15, NUDT16, NUDT16L1, NUDT16L2P, NUDT17, NUDT18, NUDT19,
NUDT2, NUDT22, NUDT5, NUDT6, NUDT7, NUDT8, NUDT9, NUF2, NUFIP1, NUP107, NUP133, NUP153, NUP188, NUP210, NUP214, NUP54, NUP58, NUP62CL, NUP85, NUP88, NUP93, NUSAP1, NVL, NXNL2, NXPH2,
NXT1, OAF, OAS3, OAZ3, OBI1, ODAD4, ODF2L, OFD1, OGFOD3, OLA1, OLFML2A, OLFML2B, ONECUT1, ONECUT3, OPA3, OPLAH, OPRD1, OPRK1, OPRL1, OPRM1, OPTN, OR2L13, ORAI1, ORAI2, ORAI3,
ORC1, ORC2, ORC3, ORC4, ORC6, ORMDL1, OSBPL2, OSBPL3, OSCP1, OSGEP, OSGEPL1, OSMR, OSTC, OSTF1, OTUB2, OTUD4, OTUD7B, OTULIN, OTULINL, OVCA2, OVOL2, OXGR1, OXLD1, OXNAD1, OXSM,
OXSR1, P2RX4, P2RY2, P3H1, P3H4, P4HA2, P4HA3, PAAF1, PABPC1L, PABPC3, PABPC4L, PACRGL, PACS1, PACS2, PACSIN1, PACSIN2, PACSIN3, PADI2, PAF1, PAFAH2, PAH, PAICS, PAIP2B, PAK1IP1, PAK6-AS1,
PALB2, PALD1, PALM2AKAP2, PALS1, PAM16, PAMR1, PAN2, PAN3, PANX2, PAPLN, PAPOLB, PAQR5, PAQR9, PARD3, PARD3B, PARD6B, PARG, PARP12, PARP14, PARP15, PARP6, PARP9, PARPBP, PARS2, PASK,
PATJ, PATL1, PAX9, PAXIP1, PAXX, PBRM1, PC, PCBD2, PCBP1, PCCB, PCDH15, PCDHA1, PCDHA13, PCDHA5, PCDHAC1, PCDHB14, PCDHB15, PCDHB4, PCDHB6, PCDHGA6, PCDHGB5, PCDHGC5, PCED1A, PCID2, PCIF1,
PCK2, PCNT, PCNX2, PCOLCE2, PCOTH, PCP4, PCP4L1, PCSK4, PCSK7, PCTP, PCYOX1L, PCYT1A, PDAP1, PDCD11, PDCD2, PDCL3, PDE10A, PDE1B, PDE3A, PDE4A, PDE4D, PDE8B, PDGFA, PDGFRB, PDGFRL,
PDHA1, PDHB, PDHX, PDK3, PDK4, PDLIM3, PDSS1, PDSS2, PDXDC2P-NPIPB14P, PEAK1, PEF1, PEG10, PEG3, PELO, PEMT, PEPD, PERP, PES1, PET100, PEX1, PEX10, PEX11A, PEX11G, PEX13, PEX16,
PEX19, PEX26, PEX3, PEX39, PEX7, PF4V1, PFDN1, PFDN2, PFKFB2, PFKFB3, PFKFB4, PFN1, PFN4, PGAM1, PGAM2, PGAM5, PGAP3, PGAP6, PGBD2, PGCKA1, PGGHG, PGGT1B, PGLS, PGM1, PGM2,
PGM3, PGM5, PGM5P2, PGPEP1, PGS1, PHACTR2, PHACTR3, PHAF1, PHB1, PHB2, PHC1, PHF1, PHF10, PHF11, PHF24, PHF5A, PHF7, PHKA1, PHKA2, PHLDA3, PHOSPHO1, PHOSPHO2, PHOSPHO2-KLHL23, PHPT1, PHTF2,
PI4K2B, PI4KA, PIAS3, PIBF1, PICK1, PIEZO1, PIEZO2, PIGA, PIGB, PIGF, PIGG, PIGK, PIGM, PIGP, PIGQ, PIGU, PIGV, PIGX, PIH1D2, PIK3AP1, PIK3CA, PIK3R2, PIKFYVE, PILRB, PIMREG,
PIN1, PIN4, PINX1, PIP4K2C, PIP5K1B, PIR, PISD, PITPNB, PITPNM3, PITRM1, PITX1, PKD2L2, PKHD1L1, PKMYT1, PKN1, PKP1, PKP2, PLA2G12A, PLA2G3, PLA2G4A, PLA2G4C, PLA2R1, PLAAT5, PLAC9, PLAG1,
PLAGL1, PLAU, PLBD1, PLCB4, PLCD3, PLCE1, PLCG2, PLCXD1, PLD1, PLD3, PLEK2, PLEKHA1, PLEKHA2, PLEKHA7, PLEKHA8, PLEKHD1, PLEKHG3, PLEKHG6, PLEKHH1, PLEKHH2, PLEKHH3, PLEKHM1P1, PLGRKT, PLIN2, PLIN3,
PLIN5, PLK5, PLLP, PLOD3, PLPP1, PLPP2, PLPP4, PLPPR3, PLS1, PLSCR4, PM20D1, PMAIP1, PMM2, PMPCA, PMS1, PMS2, PMS2P1, PMS2P4, PMS2P5, PMVK, PNISR, PNKP, PNMA3, PNMT, PNPLA4,
PNPLA5, PNPO, PNPT1, POC5, PODXL, POFUT2, POGLUT2, POLA1, POLA2, POLD2, POLD4, POLDIP2, POLE3, POLE4, POLG2, POLH, POLK, POLL, POLM, POLQ, POLR1A, POLR1D, POLR1E, POLR1G, POLR1H,
POLR2B, POLR2C, POLR2F, POLR2I, POLR2J, POLR2J2, POLR2J3, POLR2J4, POLR2K, POLR2L, POLR3D, POLR3E, POLR3F, POLR3K, POLRMT, POM121, POM121C, POM121L2, POMC, POMK, POMP, POMT1, POMT2, POMZP3, PON2,
PON3, POP1, POP4, POP5, POP7, POPDC1, POPDC3, POR, PORCN, POT1, POU2AF3, POU4F2, POU4F3, POU6F1, PP12613, PPARA, PPARG, PPAT, PPCDC, PPCS, PPFIA1, PPFIA3, PPFIBP2, PPIC, PPIH,
PPIL1, PPIL3, PPL, PPM1J, PPP1R13B, PPP1R13L, PPP1R21, PPP1R26, PPP1R37, PPP1R3C, PPP1R3D, PPP1R3G, PPP1R42, PPP2R2C, PPP2R3B, PPP2R3C, PPP2R5C, PPP2R5E, PPP3R1, PPP4R1L, PPP4R3B, PPP6R1, PPP6R2, PPT1, PPWD1,
PQBP1, PRC1, PRCP, PRDM1, PRDM10, PRDM10-DT, PRDM12, PRDM15, PRDM16, PRDM2, PRDM6, PRDM9, PRDX4, PRDX5, PRDX6, PREB, PRELID1, PRELID2, PRELID3B, PREP, PREX2, PRH1-PRR4, PRICKLE3, PRIM2, PRIMA1,
PRKAA1, PRKAA2, PRKAB1, PRKAB2, PRKACA, PRKAG1, PRKAG2, PRKAR1A, PRKCD, PRKCH, PRKCQ, PRKCSH, PRKCZ, PRKDC, PRKG1, PRKN, PRKRIP1, PRLHR, PRMT2IP, PRMT5, PRMT7, PROCR, PRODH, PROK2, PRORSD1P,
PROSER1, PROSER2, PROSER3, PROX1, PRPF3, PRPF31, PRPF38A, PRPF4, PRPF6, PRPH, PRPS2, PRPSAP2, PRR13, PRR19, PRR29, PRR5, PRR5-ARHGAP8, PRRG3, PRRG4, PRRT1, PRRT3, PRRT4, PRRX2, PRSS27, PRSS3,
PRSS30P, PRSS35, PRTFDC1, PRTG, PRUNE2, PRXL2A, PRXL2B, PRXL2C, PSAT1, PSD, PSEN2, PSENEN, PSKH1, PSKH2, PSMA2, PSMA3-AS1, PSMA5, PSMA7, PSMB1, PSMB4, PSMC2, PSMC3, PSMC3IP, PSMC4, PSMC5,
PSMC6, PSMD10, PSMD13, PSMD3, PSMD4, PSMD5, PSMD9, PSME1, PSME3IP1, PSME4, PSMG1, PSMG3, PSRC1, PSTPIP2, PTCD1, PTCD2, PTCD3, PTCH2, PTCHD4, PTDSS1, PTDSS2, PTENP1, PTER, PTF1A, PTGER2,
PTGER4, PTGES, PTGFR, PTGIS, PTGR2, PTGS2, PTH2R, PTPDC1, PTPMT1, PTPN14, PTPN18, PTPN23, PTPN5, PTPRT, PTRH1, PTRH2, PTTG1, PUDP, PUM3, PUS1, PUS10, PUS3, PUS7L, PVALEF, PVR,
PWP1, PWWP3B, PXMP2, PXMP4, PYGL, PYROXD2, QARS, QPCT, QPCTL, QRFPR, QRSL1, QTGAL, QTRT2, R3HCC1L, R3HDM1, RAB11FIP1, RAB11FIP4, RAB1B, RAB20, RAB22A, RAB27A, RAB27B, RAB2B, RAB30, RAB31,
RAB32, RAB35, RAB37, RAB38, RAB39A, RAB3B, RAB3C, RAB3IL1, RAB40B, RAB4B, RAB4B-EGLN2, RAB5C, RAB5IF, RAB6D, RABAC1, RABEP2, RABEPK, RABGGTA, RABL2A, RABL2B, RABL3, RAD1, RAD17, RAD21L1, RAD51,
RAD51AP1, RAD51AP2, RAD52, RAD54L, RAD9A, RAET1G, RAET1K, RAET1L, RALA, RALBP1, RAMAC, RAMP1, RAMP2, RAMP3, RANBP1, RANBP10, RANBP3, RANGAP1, RANGRF, RAP1GAP, RAP1GDS1, RAP2C, RAPGEF4, RAPGEF5, RAPGEFL1
